microRNA: hsa-miR-638
Species: Homo sapiens
Database: DIANA-TarBase v9

Targets supported by Luciferase Reporter Assay, Western Blot, qPCR (2):
- SOX2 (SRY-box transcription factor 2)
- SP2 (Sp2 transcription factor)

Targets supported by Western Blot (1):
VIM
